GO term: regulation of D-glucose import across plasma membrane
Species: Canis lupus familiaris
Database: Gene Ontology annotations
Description: Any process that modulates the frequency, rate or extent of the import of the hexose monosaccharide glucose into a cell.
Identifier: GO:0046324
Synonyms: regulation of glucose import; regulation of glucose uptake
Parent terms: is a regulation of D-glucose transmembrane transport
Regulates: regulates D-glucose import across plasma membrane
Child terms with annotated genes: negative regulation of D-glucose import across plasma membrane (6); positive regulation of D-glucose import across plasma membrane (17)
Aspect: biological process
Evidence codes: IEA electronic annotation

Genes annotated directly (1):
- APPL1 (adaptor protein, phosphotyrosine interacting with PH domain and leucine zipper 1): involved in, IEA

Further genes annotated to more specific terms (22):
APPL2, C1QTNF12, CAPN10, CERS1, CLTCL1, ERFE, FGF19, FGF21, GRB10, GSK3A, IGF1, INS, IRS1, IRS2, LEP, NFE2L2, OCLN, OPN3, PID1, POU4F2, PRKCI, PTH
